# pre-mRNA intronic pyrimidine-rich binding

Organism: Rattus norvegicus
Source: Gene Ontology annotations
Aspect: molecular function
Evidence codes: IEA electronic annotation; ISO sequence orthology; ISS sequence or structural similarity

Binding to a pyrimidine-rich (CU-rich) intronic sequence of a pre-messenger RNA (pre-mRNA).

Genes annotated directly (2):
- Elavl4 (ELAV like RNA binding protein 4): enables, ISS; ISO
- Rbm4 (RNA binding motif protein 4): enables, IEA; ISO

Identifier: GO:0097158
Synonyms: pre-messenger RNA intronic pyrimidine-rich binding
Parent terms: is a pre-mRNA intronic binding
